# LBD2 (AT1G06280) (part 4 of 5)

Organism: Arabidopsis thaliana
Source: AGRIS AtRegNet

DAP-seq targets, PMID 27203113, continued:
AT1G63480, FVE, AT1G61540, CYP71A20, AT4G15660, RCAR1, sks15, AT5G35970, AT4G19420, AT1G22600, PP2CA, AT1G80520, WPP3, CRT1, CYP96A10, AT1G58122, AT4G16190, NRT1.1, AMT1;2, OMTF3, AT2G33320, PDX1.1, ABCB6, ARA4, AT3G49140,
AT5G51610, AT1G06760, CRK36, AT3G14360, DEG9, AT5G61412, JAZ5, AT2G40430, PFK5, KCS9, AT2G30362, dNK, AT1G10417, HTR11, AT2G23060, AGL71, sks5, AT1G75290, AT1G12470, AT4G31810, TRFL4, UPS1, AT1G64255, AT3G29050, AT4G39900,
RGL3, PEX3-1, BRG1, AT1G11330, SEC5A, AT1G03320, AT3G15534, RR23, AT4G36032, AT1G07615, RTFL5, AT4G08580, AT1G72060, AT1G05790, AT2G35155, GLY1, POR C, LTO1, KRP2, FH3, ERO2, AT5G40460, AT4G31130, RHL2, AT5G51150,
CHX14, AT1G01180, SUMO2, ABCG12, HSFA2, NRAMP5, AT5G24750, AT5G64640, AT2G40650, MYB107, AT3G13227, AT3G14067, AT1G05520, AT1G08050, AT3G23310, RBL, AT2G44578, UMAMIT7, AT2G27430, AT3G23950, AT5G56975, AT5G55040, LBD11, AT5G05820, ACS1,
AT1G75720, AT3G54740, NTL9, AT2G17280, AT2G43960, AT3G21690, AT3G48195, TIN1, RTFL8, ASA1, AT2G03550, AT1G77855, BEH2, ASP4, MIR166d, POP1, ACHT4, AT1G05450, AT4G19400, AT5G65490, AT1G17910, AT1G66650, QWRF4, AT3G02650, AT5G36980,
AT3G26130, RFO1, AT2G37950, AT5G16640, AT5G48900, MAP70-2, TBL23, LTI65, HERK1, LBD20, ASP5, AT3G56510, TLP8, PDF1.4, AT4G22830, AT1G57630, AT1G16480, AT3G24790, CDKC2, AT2G32520, AT4G09670, AT5G59350, RLP33, AT2G33793, AT4G30470,
GLY3, SIP4, DIR5, AT3G57970, AT3G61100, BRL1, AT3G24542, AT5G56880, AT5G64430, AT3G05450, AT4G38150, DPD1, ADS1, AT3G02340, AT5G47070, AT3G57750, AT2G37440, AT5G45275, AT3G17261, AT4G19800, ATATH8, AO4, XYLT, AT2G31010, ASHR2,
AT3G59080, GA20OX4, WEB1, ZDS, GolS10, BKI1, AT3G21805, AT5G65207, AT4G19452, AT3G51890, AT3G19660, AT5G47306, MUR1, AT2G04360, AT1G44960, AT1G55035, AT2G41440, EMB3105, AT5G35753, VPS11, AT2G34460, ACA11, AT4G24330, AT1G15290, AT4G13710,
PA200, ALB4, IDD14, AT2G30220, AT4G25830, AT4G02880, MBD4, AT5G65925, AT2G23100, AT4G02405, AT4G10690, CYP705A12, DRM3, AT2G34150, AT5G56430, TPR12, AT3G55600, AGP17, PRF5, HCC1, AT2G05600, AT1G56020, ATCRT1, AT3G60935, AT1G69330,
AT1G48950, YSL7, AT4G37110, AT4G22400, OTP43, TOP1BETA, TPR8, AT1G68110, HB33, YSL6, AT5G15880, AT4G35360, TRX2, AT4G08028, AT3G03776, RTL1, AT3G57400, AT1G78995, AT5G60966, AT1G80930, AT5G03700, AT2G43871, AT4G30000, AT5G25310, PKS4,
SR1, AT5G41780, AT2G27330, EIF4A-III, AT3G14890, AT2G46490, AT5G21020, AT1G52905, OPT5, WAG1, CSLD4, AT4G00752, THO2, WRKY74, CYCP2;1, AT1G60630, AT5G18140, FAB1, AT3G55820, AT1G07270, AT3G50550, PEX5, GSTU20, AT5G08139, TPS1,
AT4G23530, AT1G60180, AT4G35610, GLYR1, AT5G48480, AT5G25080, ADC1, ZFP5, AT5G23955, TTN1, EFR, AT5G10010, AT1G27410, DMR6, ABCD2, GH9C2, AT3G02270, AT5G55720, AT3G57100, KNU, AT5G63630, AT3G11325, YUC6, AT2G26100, AT1G52720,
SSP, AT5G03060, ST2A, HB20, AT1G12570, AT4G11655, AT5G15300, AT4G12700, GGPS4, PSAG, AT5G60350, AMT1;1, RBP31, AT4G17790, AGP40, AT1G63170, CIPK12, AT3G45243, TIP2;2, AT4G08670, UMAMIT40, AT5G08090, AT2G29628, PRORP2, APO3,
AT3G44840, MBD5, AtLEA4-1, AT1G62050, AT3G19910, CKX7, GXMT1, PLAT1, AT3G60760, AT1G72090, AT1G02660, AT2G44310, AT3G03510, AT2G10608, UGT78D1, AT5G32460, SYP42, ACX2, AT3G59570, AT5G22040, AT1G75670, AT4G23500, ATMAP4K ALPHA1, AT2G20465, AT1G64385,
AT2G43530, PGP10, AT2G05790, SLOMO, AT5G54990, ECB2, TRFL5, UNE7, AT5G08300, TIP3;1, AT1G31850, AT2G25920, AIL5, AT5G63300, PYD1, GulLO3, AT4G19390, CAF1a, PHS1, AT2G40050, AT1G64190, AT5G24870, AT3G03460, AT3G61870, AT4G33865,
RSZ22, AT3G07660, AT4G32990, VGT1, ARO3, LAX1, AT3G60090, FMO GS-OX4, GLCAK, AT5G20550, AT1G69030, LPA3, NF-YB1, AT5G02960, TET14, AT3G08030, PAE1, AT1G23230, AT1G09600, AT4G25835, FLA2, AT2G29840, AT2G14860, AT5G53240, AT4G23440,
AT1G68570, DRIP1, FMA, RD26, AT3G20898, mMDH1, ERCC1, AT5G10900, AT4G28690, AT2G23160, OMT1, BSL2, AT2G24290, AT2G20100, AT2G45590, AT3G15040, AT5G42410, AT5G64450, AT4G14661, AT5G25010, SUC8, AT1G71710, AT1G15190, IDH-VI, NIC3,
AT3G09620, AT2G21850, AT1G64185, MTN1, AT1G50659, AT3G09130, PPa3, UPL6, AT5G41800, CRK19, OFP7, LOX5, MBD9, AT2G33220, FAS1, AT3G18280, VLN4, LHB1B1, SLD2, CIPK5, AT3G01570, AT1G19390, AT2G33845, AT4G28180, AT4G23950,
TBL4, AT5G52500, CCB4, AT1G12590, AT1G26090, ERF10, AT3G52030, AT1G13530, AT5G24080, ATM1, AT5G01720, ZIM, AT5G67550, NET3C, AT1G08315, AT5G14480, GRP2B, SAR1, AT5G65400, CYP78A5, GTE3, PMT5, VIN3, AT1G60580, AT5G55220,
AT5G46060, AT2G39865, AT4G24970, CAT6, AT5G47940, ftsh3, SBT3.12, BHLH100, AT3G06150, AT1G03710, AT1G34560, AT5G62770, AT5G23820, AT1G65760, CML41, AT5G61990, AT1G25240, AT4G04260, GA20OX2, AHP2, PTB1, AT4G39830, PCN, AT5G53990, AT2G45720,
AT3G18930, TIM23-3, ACO3, AT1G68526, AT4G20480, SEC6, AT5G64120, AT5G02160, PUMP1, AT1G25400, UNE12, HSF4, EBS5, AT5G21050, AT4G12270, MSH4, AT1G26220, AT3G28570, ARIA, UXS4, AT2G40990, AT4G22090, AT5G28637, BGLU47, AT3G28840,
TCP20, GAMMA CAL2, DUF2, AT1G33290, SCO2, AT2G39280, IQD25, AT3G48410, AT1G23340, AT4G10500, AT2G25690, AT1G05280, GlcNAc1pUT1, AT3G19430, AT1G32860, QRT1, SGP1, AT5G59732, AT5G20430, AT3G23700, AT3G18350, cpHsc70-1, BASL, DEG10, MAP65-2,
AT2G45023, AT5G46660, AT5G58400, AT5G16360, NTH2, DHS1, AT1G25300, AAP3, MYB57, AT2G02061, AT4G27450, AT5G17820, AT1G52910, AT1G32160, AT3G19990, STY46, AT1G70360, LRP1, AT4G33550, ALN, AT5G19830, GLIP2, AT5G58480, TPS13, AT5G11730,
AT2G31920, CRF3, ETR1, AT3G05430, AT1G80745, BBX14, AGL96, AT5G28160, AT1G58037, FCLY, COQ3, NUDT9, GAUT9, AT2G19930, AT1G18382, CRR42, AT1G18950, ROPGEF6, AT5G18920, AT5G64010, PMD1, RUB1, AT5G43211, AT2G45670, AT5G52960,
AT4G38660, AT1G68260, AT1G73850, EXL3, GLYI7, AT4G24420, AT5G57400, AT4G26010, AT2G24580, HVA22K, AT3G04050, SDG35, EMB976, AT5G61970, AT3G21351, AT5G04440, CES, GRF12, AT2G35460, AT1G08110, AT2G22335, AT1G79060, AT1G75230, PLT2, RIC4,
AT1G61667, AT1G23074, AT1G62950, AT5G43140, AT1G77610, MLP31, AT2G07806, AT5G44860, APT2, BIO1, FAP1, AT5G54540, AMT2, LHT2, AT3G53490, AT4G23050, CPK18, AT4G40020, AT3G25280, MAPKKK17, AT3G13770, AT5G51730, AT5G19840, AT2G19572, AT1G77400,
AT3G61755, DAR6, CYP89A7, ARF17, AT1G25480, AT3G60920, DiT1, NST-K1, AT1G72160, KAT5, AT1G64380, AVP1, AT1G73810, AT1G08910, P4H13, bZIP42, XIH, CFM3B, AT1G66820, ERF9, HSD3, AT5G09450, GLIP3, CPK20, AT5G43770,
RKD2, ABCB24, AT3G43580, PnsL3, TPS03, AT1G70780, CKS, XLG1, AT1G03510, SDR4, AT1G20180, UCH2, PUX1, GDU4, DAN1, AT1G71700, UVH6, PLL4, FKBP15-2, RPS2, AT2G24320, AT5G18850, CDKC;1, AT2G45315, AT2G44710,
AT1G10730, AT1G45904, AGO10, AT3G02840, AT5G64730, AT2G27680, AT2G48080, BIN2, ESP3, AT1G47310, AT5G41920, IAA11, AT5G16380, SOS3, CXIP2, AT1G48100, PAB1, DHS2, SERAT3;2, AT5G04610, CSLD1, AT3G13335, AT5G19190, AT1G62090, AT3G61700,
AT4G21870, KAB1, AT5G17350, AT5G53750, AT2G16895, GPX1, IAA12, NAGS1, AT5G11620, AT3G43520, AT2G02490, LrgB, KNAT4, AT3G09630, AT5G23235, AT5G20885, AT2G44020, AT1G54890, AT5G14495, AT3G58720, AT1G52020, ABCG9, COL5, AT5G12010, AT4G22800,
CINV2, AT2G35570, GAMT1, AT3G44430, AT1G49000, AT5G10730, THO5, PSAF, AT2G33250, ATECP31, XYP1, ROC7, AT1G31490, AT3G16510, AT1G53540, TRX5, AT3G07568, GSL11, AT5G43790, AT4G33480, AT5G11070, AT1G18290, B160, AT3G15460, MLO5,
AT3G59590, AT3G07580, AT5G19880, KAO2, AT2G26190, AT5G10130, AT2G33780, CAT8, AME3, AUR1, AT5G54910, AT1G22230, AT1G43860, AT4G27290, AT1G02070, AT3G08890, AT3G20590, WAG2, TBL13, AT5G40190, MYB93, AT1G17930, AT2G22790, AT1G30455, AT3G20390,
AT1G74410, AT1G54750, CYP77A9, AT1G21651, GATA2, AT2G32415, AT3G17715, AT1G32172, ftsh7, TPS04, AT2G35640, AT1G12244, LBD37, GR-RBP6, AT3G04360, GATA1, AT3G19390, AT1G31720, AT4G11750, CORI3, FH8, PERK11, AT3G56740, AT3G11280, AT2G40760,
AT4G37690, AT5G10960, AT3G11640, AT3G09850, AT5G53110, SAR3, ETL1, AT3G48820, AT2G21780, BUB3.1, GAMMA-TIP, ABCG17, AT2G40450, SOT17, ABCI11, AT4G16750, AT1G12310, RHS18, AT5G60680, AT3G59052, AT1G19200, AT2G42310, AT5G21100, AT2G15020, MCCA,
AT4G19750, AT4G24050, AT4G31930, AT1G72900, EIF4G, ACAT2, AT1G65950, VP2, HSFA3, AT5G61300, MO1, ILL3, AT5G20100, AT1G26680, AT1G50890, PHT3;1, FHL, IDH1, AT1G78450, AT5G60840, AT3G56830, AT2G01210, PMT6, PHT1;6, FMO1,
TI2, LCV1, AT5G58660, DREB1A, AT1G24620, AT4G02550, AT4G02030, PDF1.2, AT2G43550, AT4G02400, 4CL1, EMB2247, BRL3, MIR824, NLA, AT2G37890, DAZ1, CYTC-1, MKK3, ABCB13, AT3G50400, GA1, SLY2, AT4G10360, AT2G03460,
AT2G27200, STR16, AT4G33310, AT3G01690, AT5G50290, AT1G11510, AT4G07408, AT4G01925, AT3G25550, RAP2.4, PLA2-BETA, AT2G37220, OEP37, AT5G15510, AHP4, AT5G63260, PYL7, mSFC1, ftsh9, FKD1, AT2G20670, RNS2, AT1G17744, AT4G17620, AT1G03230,
AT3G27900, AT4G16330, NIP5;1, ELIP2, CYP77B1, FHA2, AT4G33780, AT3G53360, TBL5, AT4G11730, AT2G34080, ATPC1, AT4G20800, AT1G51560, BSK9, AT5G17760, AT2G32220, AT4G11745, AT1G79420, NF-YB5, BAM7, AT2G39020, GMII, AT1G79640, AT1G64590,
AT3G47850, AT5G51770, BAC2, AT1G34360, AT3G05980, CUL2, AT2G33090, AGL30, EXL7, EMB3120, NET2B, AT3G56260, AT5G48940, RIN4, PGSIP5, AT4G11390, AT5G49990, DL1D, AT4G27840, AT1G55790, AT5G26050, AT2G21980, AT5G41460, VEL1, DBR1,
AT3G45740, AT4G13370, AT1G71460, AT2G25570, AT5G28500, AT1G45248, AT5G27800, AT3G01325, AT2G20780, AT4G16070, AT1G20290, AT1G71870, AT2G24350, AT1G32660, AT1G70770, AT1G80130, AGL87, RAS1, AT1G29190, CYP81F2, AT4G32960, PRE5, TIM17-3, PUX2, AT3G01300,
UNE9, AGP31, AT3G09035, AT2G23970, AT3G46960, GA2OX6, AT4G37830, AT3G60730, AT5G63290, DEG13, AT1G76728, AT1G53820, AT1G77520, VIP4, NADP-ME3, AT3G62590, AT1G34575, AT4G29310, AT4G17700, NF-YC1, MYC3, AHL20, AT3G49710, SHM3, FH4,
KEA1, AT1G77530, AT5G22050, AT5G08400, AT4G35150, AT1G05990, AT3G53140, AT5G48335, AT5G64600, PAM68, AT3G12470, AT3G25950, AT1G19490, AT1G73580, AT1G53163, AT4G28430, AT5G13100, PHT1;5, AT4G16410, CYP79B2, OPS, AT4G32160, AT5G11550, CTL2, AT2G45780,
AT1G74640, AT5G47480, cpHsc70-2, ARR4, EMB2765, AT5G57370, AT1G15930, HPL1, INDH, AT1G20500, AT4G33180, AT5G63830, LAC3, AT4G29480, AT4G32350, CRK41, AT1G78010, AT2G47200, MYB101, AT3G20800, AT5G66820, AT4G18593, KT1, AT1G14710, AT3G13662,
AT2G21530, emb1703, TMN6, AT1G71110, PLL5, AT5G28295, AT1G34300, AT3G01560, AT3G60965, AT4G32670, AT2G05810, AT4G03200, AT2G23650, AT4G21065, AT5G38990, AT3G10510, AT1G80940, AT3G19610, AT3G03170, CB5LP, HEC1, AT4G15890, AT2G19980, VEP1, PAP1,
AT4G33070, CDKE;1, FAH1, PUM2, TGA1, AT2G47250, AT4G34215, WRKY4, PYL2, AT1G56145, AT5G38220, AT1G64840, GOS12, AT5G25820, AT3G46360, BT1, AT1G17960, AT5G40400, APC11, AT3G06630, AXS2, AT4G24030, AT4G39170, AT2G40480, Mfl1,
VGDH1, AT1G61920, PK3, AT1G67150, AT3G21000, AT1G64050, EDA31, AT5G67290, AT1G05330, RKD5, AT4G18335, GSO1, AT1G22850, AT1G61000, AT3G24190, AT1G76240, AT1G65570, AT1G23700, AT1G52930, AT3G53380, TOC64-V, AT3G42150, LPPbeta, AT1G78520, Cand2,
AT5G55870, SETH1, AT3G56370, PSAD-1, ABCF1, EIF3G2, AT3G19615, PSAD-2, AT1G33780, TKL, ALMT6, AT1G18960, AT3G06090, AT1G26920, AT2G31810, CLH1, AT1G74875, PLP8, IMPA-5, AT3G43955, IPT8, AT1G16310, AT3G16760, RLP51, AT3G50790,
EMB2813, AT3G59940, AT2G28570, WRKY43, APTX, PREP1, AT5G57840, AT4G19440, AT4G12915, AT3G29180, AT3G05940, AT1G12850, AT3G45790, MMT, AT1G53790, GER2, COR47, AT1G77932, RPS10, AT5G55330, NAC066, GRF8, AT1G75970, AT4G16540, AT4G31520,
AT4G01920, AT2G46630, CDA1, AT5G61560, ECT8, AT4G21640, AT5G49840, AT3G15140, SYP43, AT5G47980, AT4G17565, AT4G23870, ABCC14, CIB1, AT1G23390, CHR18, MKK10, AT3G08870, AT1G48040, AT1G34250, AT5G41860, BAM3, AT3G25610, AT3G15548, NAC082,
AT3G16990, AT2G42760, AT5G35460, AT1G75810, AT1G23980, AT4G00880, RKL1, ERS2, AT2G24440, AVA-P1, AT3G62950, AT4G23840, CCMH, AT3G02610, OPT1, AT5G63480, LSH7, MYB94, AT5G49090, ORTHL, AT1G08592, AT4G18340, PGM, AT5G61180, AT4G27980,
STZ, LOL2, AT5G28635, RPN10, AT5G40405, PIP5K3, AT2G47844, WOX2, AGG3, AT1G22750, AT5G40020, AT5G18755, AT1G35450, AT4G32930, DIS2, AT1G26940, FTRA1, AT1G34315, CHX21, AT2G27630, AT5G04970, ACDO1, AT3G51250, AT1G64530, AT3G47180,
AT3G58920, APP1, AT1G45150, AT5G20180, AT3G60490, LPA1, TCTP, DPB2, ABCG5, AT4G14548, RUP1, AT4G15765, AT1G14130, AT2G23900, AT5G18150, TRM8, AT1G78620, AT1G76050, AT1G69910, CK1, AT1G61590, KNAT5, AT5G62760, TMN1, CRY3,
AT5G01542, AT5G37145, AT1G72820, AT2G28270, PLP9, RHON1, TGA4, AT3G56880, MMZ1, AT3G55890, AT3G04170, AT4G15770, AT2G40745, TK1b, CYCD2;1, AT3G02555, emb1473, DCL1, AT1G72170, NPR1, GGT4, PUB38, AT2G33280, AT1G19840, AT5G59305,
AT5G54145, ROP9, AT1G70050, AT4G21730, PGP1, AGL91, AT1G27930, MHX, AT4G39760, AT2G24330, WOX8, DR4, AT1G75710, AT2G42490, AT2G18840, F2KP, AT3G44425, AT1G66890, AT5G38610, AT4G24780, AT2G28390, PPCK1, AT1G27040, AUL1, AIM1,
emb2386, AT3G06640, FLS1, AT1G09575, AT4G09630, SUT2, PLC8, AT1G14930, ckl5, AT3G60510, MEE34, MYB64, AT3G49305, AT2G18980, NRT1.8, MTO2, AT1G76280, CHX3, CSN6B, PAPS2, HYP1, GPX7, ARGAH1, AT1G71170, AT2G05160,
AT2G04010, ATTPPA, AT5G61510, AT5G32450, AT1G67455, bZIP1, AT3G59070, PGIP1, MSRA5, AT1G73090, AT5G47290, PFK4, RRA2, AT2G18720, AT5G06120, AT1G29760, AT1G47655, MYB3, AT3G44650, AT5G06750, AT5G01215, AT2G19920, AT1G70220, AT3G49270, CPSF100,
AT4G36270, FLN1, AT5G16520, VAL3, MAM1, scpl28, KUP9, ROC5, AT3G23550, TT5, AT2G40400, AT3G50810, AT4G22810, AT4G36635, AT1G07795, AT1G71810, AT3G47070, AT1G58120, FLP, AT5G01160, DER2.2, BIP2, AIRP2, AT1G48610, SHM6,
ARF1, CHX17, AGL94, AT5G36100, UBP23, AT5G48050, MIR390a, NAC025, AT5G03580, AT5G10700, AT4G17616, AT3G10910, CDEF1, CRK12, AT1G33840, AT3G13224, PLP6, AT1G74730, AT5G41810, SRC2, AT4G38490, AT3G23880, AT5G63640, AT5G25230, AT1G02813,
AT5G49600, COG0212, AT4G01703, AT4G07825, ABCI7, AT1G57580, AT1G61550, AT4G12410, HB-2, SKS2, AT2G19220, AT4G38780, AT4G15715, PR4, AT2G01160, AT1G28700, FEI2, AT1G03610, DELTA-VPE, AT5G58090, ALMT1, AT2G15440, AT4G30880, UPI, AT1G07135,
AT3G46050, ATG18G, PERK14, AT5G12950, KPHMT1, NAP7, AT3G42434, sks12, RPT6A, FBA1, AT2G36916, RTFL12, BRU6, AT5G02430, AT5G50220, AT1G34200, ERF73, AT3G12320, AT1G27590, ENODL22, NUDT10, AT3G10439, ABCB18, AT4G20840, AT5G04600,
GASA5, AT2G21385, AT4G22240, PGSIP8, HMA3, AT1G63580, AT1G14010, AT5G42910, PERK13, CLS, AT4G24380, AT5G05520, BGAL3, AT5G47900, AT5G67020, AT3G26390, AT4G08695, AT1G76230, CYP86B1, AT5G22020, AT2G25605, FLA18, AT1G73630, SCO3, CYP79B3,
AT1G21400, AT5G43310, AT1G10890, AT2G04050, USP, AT5G57391, AT1G63220, DCL3, AT1G02740, EIF2 ALPHA, COBL10, AT3G50170, AT5G54064, AT5G03590, DCP5, CYCP4;2, AT5G35926, AT2G35380, AT2G32550, QWRF7, AT5G12920, AT2G25280, AT4G18460, FRI, AT3G59850,
PR-1-LIKE, LpxA, TCP3, ARP4, AT5G19300, PDIL5-3, AT3G21320, BETA-OHASE 2, mtLPD1, AT1G16800, AT4G40080, KMS1, AT1G75261, GYRB1, U1A, AT5G60630, AT1G21440, AT5G14050, AT2G01720, KAK, AT1G20070, AT3G05150, COBL7, AT2G36815, LSH3,
AT4G01023, AFH1, WRKY27, AGP16, BZO2H1, PHB1, AT1G54500, ABCG38, SEC5B, AT3G43825, AT3G11150, AT4G18520, ROPGAP3, GBF4, AT2G22200, SMT3, AT1G29041, AT3G07760, BLH8, UBP7, AT2G34355, SYN1, AT1G53210, UBP24, AT4G27890,
AT5G14530, PLL1, AT4G17420, AN, NP1, AIG1, AT1G03070, AT1G53560, AT1G11265, PRA1.B3, ATM2, AT2G37035, AT4G32460, MGT10, AT3G50570, AT1G76270, IDH-IV, AMSH1, AT5G41071, AT5G38080, AT5G02530, AT5G49440, CYP82G1, CTR1, OCT6,
AT2G31240, AT5G63350, AT5G45490, HAM1, AT2G23330, WRKY67, NARA5, SRF1, CSP3, AT1G35330, AT3G05320, AT2G37362, IDH-III, GPAT9, AT3G60080, MBF1A, AT1G31450, AT2G03740, EMB269, CPN60A, GSTU14, CHX2, AT1G33250, CXE5, NF-YA9,
AT4G13840, AT5G14900, AT5G35777, DL3, OFP1, AT1G45170, AT5G37210, AT5G67430, AT1G13610, NCED5, EXO70E2, emb2731, AT4G26450, AT3G26010, AT3G54250, AT2G44870, AT2G12100, ATCTH, RAV2, AMP1, AT2G34340, PAB7, AT4G09930, AT3G63460, AT3G05610,
MEF29, TINY2, AT5G12100, AT2G39980, AT5G24500, EDR1, MDO1, AT4G28440, AT3G10790, AT1G13930, AT5G11416, CDSP32, FAD3, PPR2, TCP8, AT5G45920, UMAMIT8, PG1, AT5G01380, PRA1.F1, EMB3147, AT1G04930, AT4G00755, AT2G23520, FD4,
AT1G66810, AT2G21172, BRG3, AT5G04670, AT4G38340, CIB22, AT1G72890, AT5G40800, MAKR2, AT5G02725, ATBCAT-5, EFE, AT1G62120, AT3G11405, AT2G01460, GDI, AT1G70750, AT2G47050, AT1G14330, AT1G71760, AT2G35080, AT4G24630, AT2G41870, AT4G03600, AT2G34610,
PUB39, AT1G68710, AT2G46250, COAD, AT1G68140, AT5G08060, emb1381, CYCT1;3, AT2G16810, AT5G50780, SCAMP4, MCA2, AT4G35080, AT1G16560, AT5G49530, AT5G57460, AT5G44000, TDP1, AT4G16060, LSP1, HB32, AT5G54165, DEX1, CYSD1, EXO70H6,
AT5G21080, STY1, AZG2, AT1G24140, AT5G16200, GPAT7, AT5G33280, AT5G52390, AT2G30710, AT3G26610, Hop1, AHG1, AT5G41420, SYTB, AT2G36720, RMA2, AT3G62220, AT3G56300, AT1G45332, AT5G26220, CRK39, AT4G09850, AT5G54531, AT4G01000, CNX1,
AT2G32040, AT5G40680, AT5G18490, AT4G16490, VFB1, NSP5, AT5G03020, EDA41, AT3G51450, ABCI20, AT4G36150, APE1, AT5G14230, AT2G27410, AT3G52003, AT2G15220, AT1G48405, LIP1, AT4G19220, AT3G24260, AT4G14900, AT2G44030, AT5G01010, CYCP3;2, ATMRK1,
UBQ1, AT1G66540, AT1G06020, ATAN11, GER3, AT4G10650, AT5G18450, MC7, GSL12, AT1G31990, AT5G45095, AT4G23540, ATHXK4, AT5G61370, ALKBH2, AT1G06710, AT2G18735, HB24, AT5G41505, CRK15, AT4G17370, CYP81D7, AT4G17800, AT5G49870, TAF8,
AT5G39600, AT5G65470, AT4G27900, AT1G33360, MYB56, AT1G15240, AT1G09520, AT2G18540, GATL6, AT2G21990, AT5G20600, J20, AT1G74860, ENODL17, AT2G25890, AT4G35110, ET2, AT4G09530, DWA3, LCR62, AT3G56460, MSH5, UGT71B1, AT5G28220, NAC095,
TPR5, AT5G27043, AT2G24170, AT3G21790, CRK10, PDLP1, AGO2, AT5G54560, AT3G60110, CDPK1, AT3G19810, AT4G39130, FER3, AT3G12585, AT1G21950, AT4G29735, AT5G36900, AT2G25130, AT2G28120, AT3G25750, AT2G42240, AT3G61723, SSR16, AT3G62200, SRO4,
AT3G49210, EMB2271, ATHM2, TXR1, ASPGA1, AT2G32710, AT3G18950, AT1G11175, AT3G49162, AT1G20890, AT3G20720, UGT74D1, AT1G75717, CSLB06, RRF, ATL6, TOPP1, AT1G31910, AT4G37022, AT3G16432, CESA5, AT1G34160, AT4G22160, AT5G03820, GRH1,
AGP13, MAN1, AT1G25520, AT1G76820, AT1G04330, PAP25, AT2G38090, AT1G19620, AT1G70820, CYP705A18, RHD1, AT4G37700, AT2G20590, NEF1, AT5G03810, AT5G66710, AT4G26830, CBSX5, IRX6, AT1G62110, KLCR2, AT1G55152, AT3G52605, AT4G32475, AT5G48370,
AT1G78280, AT1G30280, LSF1, AT2G05812, ARI8, AT3G26720, AT2G48160, AT4G32915, KTF1, ARC6, LBD16, DRL1, AT3G54390, ANT1, AT2G01330, UGT78D3, AT1G49930, AT5G51520, BSK3, MDAR4, ZCW7, GATA12, AT2G04080, AT2G40920, AT1G73530,
EXO70C2, AT5G27730, AT1G48530, AT2G22660, AT1G56385, CYP71B28, AT5G52140, AGL83, CIPK13, AT3G57990, AT1G48280, LHCB4.2, AT1G05135, CYP705A2, AT4G21920, MYB87, QRT2, ATXR2, UGT84A1, AT5G16900, AT5G54062, AT5G08050, AT3G10180, CNGC14, AT5G04460,
AT3G02740, AT2G37290, G3Pp3, AT3G15860, AT2G47890, XTH20, ENODL3, AT1G50380, POLGAMMA2, AT5G54010, UMAMIT2, PDK1, HEMC, AT5G38680, AT1G28030, AT4G25250, AT2G09800, AMT1;5, AT1G66870, CYP77A5P, AT3G19320, AT1G56630, AT5G56390, JKD, AT5G52730,
CEL2, AT1G55890, PWP2, AT3G17290, AT5G63940, CPK17, AT2G27850, AT5G64380, FLA12, AT1G14240, AT1G05670, ISPF, DEG1, AT3G24460, NPC3, ABCC10, FUM2, GEK1, AT5G50340, XRCC2, LBD38, BT4, AT3G45310, SPL8, GYRA,
AT5G47660, AT5G52580, AT1G59865, AT1G20823, AT3G53080, CYP81H1, AT4G00905, IMPL1, AlaAT1, AT2G37650, AT2G29000, AT3G13150, AtATG18a, AT1G68875, AT2G32235, AT5G38212, AHL18, MTO1, CYP81G1, AT3G43540, ENODL5, LAP3, AT5G44630, BGAL14, AT4G22290,
SK13, TPS11, MYB102, AT4G26310, AT4G26130, FYPP3, RDR1, AT3G55700, NOI, AT1G50270, AT1G05220, TDX, EMB1075, AT5G16860, REME1, CYP82F1, AT2G38450, AT1G32970, AT2G44830, RCI2B, ALPHA-SNAP2, AT2G30720, MIPS1, AT1G74940, AT5G21970,
MPK16, SHOT1, NdhU, AT1G05020, AT1G77992, AT3G50040, AT5G14910, AT3G53850, FRS4, AT3G22050, AT5G02435, AT5G57250, AT2G17500, PP2C5, IRX15, AT2G47970, APM1, AT3G50295, LCR28, MC6, DSEL, AT5G10410, ACT12, WRKY22, AT5G52980,
AT1G45063, PMR6, FAS2, AT2G16300, AT2G30320, MAK10, AT4G38670, VRN5, AT1G14450, AT4G36808, CRK, OGG1, AT5G48130, ASA2, CYP724A1, AT1G29670, BTI3, AT3G03970, AT5G19030, ATS3, AT2G22520, AT1G15670, AT1G77270, AT1G07740, MYB52,
AT5G06990, AT2G43700, AT4G25210, AT2G05530, AT1G54380, AT4G25585, AT5G10980, AT5G06370, AT3G44150, CYP71B23, MES5, RAN2, AT2G22900, ARFB1A, RTM2, AT1G30710, AT5G20130, REN1, OLEO2, IAR1, AT3G12030, AT4G19950, AT3G61360, AT5G17900, MAP18,
AT1G31690, NAC2, SNG1, AT5G47530, AT1G79600, AT1G28240, AT1G61970, AT4G14730, INT2, RP1, AT2G27770, AT4G32390, 4CL2, AT4G25770, QWRF6, AT2G39750, AT4G13580, ATMIN7, A/N-InvD, EXPA13, AT3G50150, AT1G20130, AT2G36110, AT2G23700, AT5G61050,
DYT1, AT4G21970, AT5G42150, ACT2, AT1G21475, AT1G78190, SRS7, PFK3, AT2G36670, AT3G15300, PAR1, ACS2, AT2G40116, CNGC4, LLG2, PPR336, AT3G29120, NAC102, GIK, AT4G24760, AT4G18030, LSU2, AT4G26550, CPL3, GTR1,
AT3G61020, AT1G56210, AT1G52560, GAPCP-2, ADK2, AT3G25210, UDG4, AT3G17160, ATZW10, AT3G22053, RPS1, SDG16, ISA1, DGK7, AT5G01880, DCL4, AT2G01680, AT3G06750, AT2G12170, AT1G48230, AT5G17610, AT1G56190, AT2G45060, AT2G34620, AT1G06830,
AAP8, AT1G45231, PLP3b, AT1G31163, AT3G60420, AT1G60730, AT3G07730, NRT1.7, AT1G72130, AT3G27140, AT2G42110, AT5G15500, AT2G03860, TOC1, ERD3, AT3G24518, ABCA11, WRI1, AT1G52060, UF3GT, ACL5, NF-YC4, NAC007, AT5G35370, AT1G49470,
AT2G40233, CMT1, AT1G24350, AT2G18600, MSRB8, PYL12, AT3G59610, AT4G39955, TUB7, ACHT2, AT4G18465, AT4G19890, AT5G10160, AT2G33430, AT5G06800, TAG1, NAS1, AT4G00980, AT3G06545, AT1G80280, AT4G23515, UGT85A4, AT5G10080, AT2G21960, EXO70A3,
SKL2, AT3G56470, AT3G29385, GH9B8, RAP2.1, PDC2, AT5G55640, AL2, BIN4, DREB2B, LOV1, ABCA2, AT1G79070, MAPKKK19, AT3G49960, AT2G44230, AIF1, AT4G08910, SUVH4, CID11, AT5G17540, TRS120, AT5G04880, AT2G39400, FOLT1,
LSH8, AT2G19390, AT1G77405, MENG, UGT71C2, VCR, AT5G19590, AT5G49640, AT3G10116, AGAL2, AT1G60150, WNK8, EMB2369, SDS, AT5G57640, AT5G47860, GYRB3, SKS1, AT5G43015, SNAP33, AT1G04680, AT1G22490, GIS, AT5G55680, PYL13,
AT1G21973, AT2G42150, AT2G29500, PHYB, AT5G61890, MLP329, AT1G80610, ORP4C, STP6, AT2G03900, RECQL2, AT5G51400, AT5G15110, AT5G10770, AT1G01390, FYPP1, AT2G28780, CYP702A7P, GA3OX2, AT5G15640, AT4G03298, AT4G30845, AT2G32150, AT5G66530, AT3G09930
